NAA15 (Homo sapiens): relations recorded in MSigDB transcription factor motif sets

NAA15 has its expression controlled by FOXF2; FOXO1; MYOD1; NRF1; PAX4; SP1; TAL1; TCF3; TCF4.